ovary (part 2 of 7)
Mus musculus, Alliance of Genome Resources curated wild-type expression

Identifier: EMAPA:17962
Parent terms: is a gonad; is a organ; part of female reproductive system
Child terms with annotated genes: surface epithelium of ovary (41); germ cell of ovary (1714); rete ovarii of ovary (9); mesenchymal stroma of ovary (133); developing vasculature of ovary (21); vasculature of ovary (4); corpus luteum (54); tunica albuginea of ovary (3); ovigerous cord (1649); ovary follicle (278); ovary theca (36); ovary cortex (3); ovary medulla (1)
Aspect: anatomical structure
Further genes annotated only to more specific terms: 812

Genes expressed here, continued:
- Zfp367: (TS28, RT-PCR) PMID:15344908
- Mfap4: (TS21, RNA in situ)
- Adamts4: (TS28, RT-PCR); (TS28, knock-in reporter)
- Cib1: (TS28, northern) PMID:17975111; (TS28, knock-in reporter) PMID:24194600
- Hmgn5: (TS28, northern) PMID:10692437; (TS23, RNA in situ)
- Chd1l: (TS23, RNA in situ)
- Furin: (TS28, knock-in reporter) PMID:24194600
- Ptma: (TS28, knock-in reporter) PMID:24194600
- Wdr24: (TS28, knock-in reporter) PMID:24194600
- Ctsk: (TS28, RT-PCR) PMID:12652657
- Rrp1: (TS28, RT-PCR) PMID:12466854
- Cep250: (TS28, RT-PCR)
- Zscan21: (TS28, northern) PMID:1284028; (TS28, knock-in reporter) PMID:24194600
- Hif3a: (TS23, RNA in situ)
- Arrb2: (TS28, knock-in reporter) PMID:24194600
- Grb7: (TS28, northern) PMID:1409582; (TS23, RNA in situ) PMID:21267068
- Khdc1a: (TS24, RT-PCR) PMID:20668163; (TS28, western) PMID:20668163; 3 more
- Mir103-1: (TS21, RT-PCR) PMID:23946534
- Brd9: (TS23, RNA in situ)
- Rara: (TS23, RNA in situ); (TS26, RT-PCR) PMID:14967906; 4 more
- Actrt3: (TS28, knock-in reporter) PMID:24194600
- Akr1c18: (TS28, RT-PCR) PMID:18667791
- Ctdsp2: (TS23, RNA in situ)
- Yy1: (TS28, western) PMID:28682643; (TS28, RT-PCR) PMID:24982181
- Krt9: (TS28, knock-in reporter) PMID:24194600
- Arhgef11: (TS28, knock-in reporter) PMID:24194600
- Rnf11: (TS23, RNA in situ)
- Pak3: (TS21, RT-PCR) PMID:19864314; (TS20, RT-PCR) PMID:19864314
- Mapre1: (TS28, RT-PCR)
- Wnt5a: (TS28, RT-PCR) PMID:17055474; (TS28, RT-PCR); 8 more
- Rasd1: (TS28, knock-in reporter) PMID:24194600
- Stat5b: (TS27, RT-PCR) PMID:27050391; (TS28, RT-PCR); 2 more
- Abi1: (TS28, RT-PCR)
- Pskh1: (TS28, knock-in reporter) PMID:24194600
- Man1a2: (TS21, RNA in situ); (TS23, RNA in situ)
- Mir92-2: (TS28, RT-PCR) PMID:17597072
- Polr1e: (TS23, RNA in situ)
- Xrcc1: (TS28, RT-PCR)
- Neurod6: (TS23, RNA in situ)
- Adgre1 (adhesion G protein-coupled receptor E1): (TS27, immunohistochemistry) PMID:40105200
- Tmod2: (TS28, knock-in reporter) PMID:24194600
- Vegfc: (TS23, RNA in situ)
- Ywhaz: (TS28, RT-PCR); (TS21, RNA in situ) PMID:14595844
- Bptf (bromodomain PHD finger transcription factor): (TS23, RNA in situ)
- Ca7 (carbonic anhydrase 7): (TS28, knock-in reporter) PMID:24194600
- Adgrg6: (TS28, RT-PCR) PMID:21124978
- Tgfb1: (TS28, northern) PMID:1373953; (TS28, northern) PMID:2069871
- Rtl5: (TS28, RT-PCR) PMID:15716091
- H2-DMb1: (TS28, RT-PCR)
- Nfkb2: (TS23, RNA in situ)
- Cldn19: (TS28, knock-in reporter) PMID:24194600
- Gatm: (TS23, RNA in situ)
- Jag1: (TS21, RT-PCR) PMID:30067986; (TS25, RT-PCR) PMID:22652674; 8 more
- Bltp1: (TS28, knock-in reporter) PMID:24194600
- Lmbr1l: (TS28, RT-PCR); (TS28, knock-in reporter)
- Hspb8: (TS28, northern) PMID:11133685
- Tmem26: (TS28, RT-PCR) PMID:21980401
- Otor: (TS28, RT-PCR) PMID:11161796
- Acox3: (TS20, RNA in situ); (TS28, northern) PMID:12051830
- Zbbx (zinc finger, B-box domain containing): (TS23, RNA in situ)
- Azgp1: (TS28, RT-PCR)
- Ltbp4: (TS27, RNA in situ); (TS24, RNA in situ)
- Akr1b1: (TS28, northern) PMID:7851421
- Fam217b: (TS28, knock-in reporter) PMID:24194600
- Nkx2-6 (NK2 homeobox 6): (TS23, RNA in situ)
- Foxa3: (TS28, RNase protection) PMID:8034310
- Pdcd10: (TS28, RT-PCR) PMID:26386873; (TS27, RT-PCR) PMID:26386873
- Amotl2: (TS21, RT-PCR) PMID:28118982
- Ckap4: (TS28, knock-in reporter) PMID:24194600
- Fermt1: (TS28, RT-PCR) PMID:16876785
- Mettl28: (TS28, knock-in reporter) PMID:24194600
- Itpripl2: (TS23, RNA in situ)
- Slc27a2: (TS21, RNA in situ)
- Slc26a2: (TS28, RT-PCR)
- Ptp4a2: (TS20, RNA in situ)
- Slc35b4: (TS28, knock-in reporter) PMID:24194600
- Msx1: (TS28, knock-in reporter) PMID:24194600; (TS23, RNA in situ)
- Slc35d1: (TS28, knock-in reporter) PMID:24194600
- Ccnb3: (TS23, RNA in situ) PMID:12185076
- Mcam: (TS28, knock-in reporter) PMID:24194600
- Peg3 (paternally expressed 3): (TS22, RT-PCR) PMID:20168089
- Prcc (papillary renal cell carcinoma (translocation-associated)): (TS28, northern) PMID:11435707
- Wnt2: (TS28, RT-PCR) PMID:18351675; (TS27, RT-PCR) PMID:18351675
- Rtl1: (TS28, RT-PCR) PMID:15716091
- Zfyve21: (TS28, knock-in reporter) PMID:24194600
- Sdc4: (TS23, RNA in situ)
- Srsf11: (TS28, knock-in reporter) PMID:24194600
- Eif2s2: (TS28, northern) PMID:12051830
- Anpep (alanyl aminopeptidase, membrane): (TS28, immunohistochemistry) PMID:17360568; (TS23, RNA in situ)
- Mybl1: (TS28, northern) PMID:7813437; (TS23, RNA in situ)
- Elk4: (TS23, RNA in situ)
- Tex55: (TS28, RT-PCR) PMID:33458765
- Tfeb: (TS22, RT-PCR) PMID:31059511; (TS23, RNA in situ)
- Ppp1r35: (TS28, knock-in reporter) PMID:24194600
- Traf5: (TS23, RNA in situ)
- Ss18: (TS21, RNA in situ) PMID:14595844
- Prkab2: (TS28, knock-in reporter) PMID:24194600
- Eif4a1: (TS27, western) PMID:33351795; (TS24, western) PMID:33351795
- Pdlim5: (TS23, RNA in situ)
- Gins1: (TS28, RT-PCR) PMID:16287864
- Tdrp: (TS22, RNA in situ); (TS21, RNA in situ); 2 more
- Sox12: (TS23, RNA in situ); (TS22, RT-PCR) PMID:28118982; 3 more
- Rnf185: (TS23, RNA in situ)
- Ndrg3 (N-myc downstream regulated gene 3): (TS23, RNA in situ)
- Ccn1: (TS21, RT-PCR) PMID:28118982
- Dlx6: (TS28, RNA in situ) PMID:18276760
- Ager: (TS28, RT-PCR)
- Ecd: (TS23, RNA in situ)
- Clgn: (TS28, RT-PCR)
- Ccdc50: (TS28, northern) PMID:17503326
- Ccng1: (TS28, RT-PCR)
- Pafah1b3: (TS28, RT-PCR)
- Tpcn2: (TS28, knock-in reporter) PMID:24194600; (TS28, northern) PMID:19557428
- Ctdsp1: (TS28, knock-in reporter) PMID:24194600
- Cebpa: (TS23, RNA in situ)
- Cdk18: (TS28, northern) PMID:1437147
- Gramd1c: (TS28, knock-in reporter) PMID:24194600
- Taf5l: (TS23, RNA in situ)
- Sebox: (TS27, RT-PCR) PMID:18753614; (TS27, RT-PCR) PMID:22805237; 8 more
- Epb41l4a (erythrocyte membrane protein band 4.1 like 4a): (TS28, knock-in reporter) PMID:24194600
- Tbpl1: (TS28, RT-PCR) PMID:16412700
- Col6a5: (TS28, RT-PCR) PMID:18276594
- Hnf4a: (TS28, RT-PCR) PMID:24982181; (TS28, RT-PCR) PMID:18803630
- Zranb2: (TS23, RNA in situ)
- Paqr7: (TS28, knock-in reporter) PMID:24194600
- Peg10: (TS22, RT-PCR) PMID:20168089; (TS28, RT-PCR) PMID:15716091; 1 more
- Ak2: (TS28, RT-PCR)
- Nelfa: (TS23, RNA in situ)
- Zfp1 (zinc finger protein 1): (TS28, northern) PMID:2574853
- Zfp62: (TS23, RNA in situ)
- Gli2: (TS22, RT-PCR) PMID:16958114; (TS21, RT-PCR) PMID:25224227; 2 more
- Xrcc3: (TS28, knock-in reporter) PMID:24194600
- Wee2: (TS27, RT-PCR) PMID:17567914
- Gpr19: (TS28, RT-PCR)
- Nek1: (TS28, western) PMID:16603261; (TS28, western) PMID:25030234
- Hsd17b4: (TS28, northern) PMID:9224647
- Etv5: (TS21, RT-PCR) PMID:19864314; (TS28, northern) PMID:9285689
- Epor: (TS23, RNA in situ)
- Gpr37: (TS28, RT-PCR); (TS23, RNA in situ)
- Figla: (TS25, RT-PCR) PMID:18804437; (TS27, RT-PCR) PMID:18804437; 6 more
- Osr1: (TS23, RNA in situ)
- Pabpc1l: (TS28, RT-PCR) PMID:15630085
- Gabpb1: (TS28, northern) PMID:15656975; (TS28, RT-PCR) PMID:15656975
- F13a1: (TS28, knock-in reporter) PMID:24194600
- Patz1: (TS28, knock-in reporter) PMID:24194600
- Foxb2: (TS28, RNase protection) PMID:7689224
- Inf2: (TS28, knock-in reporter) PMID:24194600
- Atp6v0e2: (TS23, RNA in situ)
- Gtf2a1: (TS23, RNA in situ); (TS28, RT-PCR) PMID:16412700
- H2-T24 (histocompatibility 2, T region locus 24): (TS28, RT-PCR) PMID:18416856
- Lhfpl2: (TS28, RT-PCR) PMID:26964900
- Chst2: (TS28, northern) PMID:9712885
- Itga3: (TS28, RT-PCR)
- Try4 (trypsin 4): (TS28, knock-in reporter) PMID:24194600
- Hbb-bh1: (TS21, RNA in situ)
- Ncbp2: (TS20, RNA in situ)
- Hoxa10: (TS28, RT-PCR)
- Fzd7: (TS27, RT-PCR) PMID:18351675; (TS28, RT-PCR) PMID:17532316; 1 more
- Hoxd11: (TS23, RNA in situ)
- Polr1a: (TS28, knock-in reporter) PMID:24194600
- Dock11: (TS28, knock-in reporter) PMID:24194600
- Actc1: (TS21, RNA in situ)
- Prr15l: (TS28, knock-in reporter) PMID:24194600
- Bfar: (TS23, RNA in situ)
- Vwa8: (TS28, RT-PCR) PMID:29660410
- Plxna1: (TS23, RNA in situ)
- Hdac1: (TS28, RT-PCR) PMID:24982181
- Tbrg1: (TS28, northern) PMID:7654366
- Mylip: (TS28, knock-in reporter) PMID:24194600
- Ide: (TS21, RNA in situ)
- Pard6a: (TS21, immunohistochemistry) PMID:19809506; (TS25, immunohistochemistry) PMID:39725823; 2 more
- Pparg: (TS28, knock-in reporter) PMID:24194600
- Ferd3l: (TS23, RNA in situ)
- Ccr5: (TS28, RT-PCR)
- Dbn1: (TS28, knock-in reporter) PMID:24194600
- D16Ertd472e: (TS28, RT-PCR) PMID:12466854
- Lamp2: (TS22, RT-PCR) PMID:31059511
- Usp14: (TS28, knock-in reporter) PMID:24194600
- Adsl: (TS28, knock-in reporter) PMID:24194600
- Dntt: (TS28, knock-in reporter) PMID:24194600
- Bmp7: (TS28, northern) PMID:9168996; (TS20, RT-PCR) PMID:20969841; 1 more
- Cfap206 (cilia and flagella associated protein 206): (TS28, RT-PCR) PMID:32376681
- Tead4: (TS23, RNA in situ)
- Chek1: (TS22, RNA in situ) PMID:17290426; (TS20, RNA in situ) PMID:17290426
- Nfs1: (TS20, RNA in situ)
- Agpat3: (TS28, RT-PCR) PMID:12466854
- Lef1: (TS28, RT-PCR) PMID:18351675; (TS28, knock-in reporter) PMID:24194600; 2 more
- Acsf2: (TS28, knock-in reporter) PMID:24194600
- Ryk: (TS28, northern) PMID:1334548; (TS28, RT-PCR)
- Lsr: (TS28, RT-PCR) PMID:15265030; (TS23, RNA in situ)
- Rcc2: (TS28, knock-in reporter) PMID:24194600
- Prickle1: (TS28, RT-PCR) PMID:17868671; (TS23, RNA in situ)
- Duoxa2: (TS28, RT-PCR) PMID:20233719
- Nsd2: (TS23, RNA in situ)
- Etl4: (TS21, RT-PCR) PMID:19864314
- Psen1: (TS28, RT-PCR); (TS28, knock-in reporter) PMID:24194600
- Eps8l2: (TS28, RT-PCR) PMID:14565974
- Clcc1: (TS28, knock-in reporter) PMID:24194600
- Srprb: (TS28, knock-in reporter) PMID:24194600
- Alg2: (TS28, knock-in reporter) PMID:24194600
- Gtf3a (general transcription factor III A): (TS23, RNA in situ)
- Eed: (TS23, RT-PCR) PMID:35084365
- Foxa2 (forkhead box A2): (TS23, RNA in situ)
- Nos2: (TS28, RT-PCR)
- Aldh3a1 (aldehyde dehydrogenase family 3, subfamily A1): (TS23, RT-PCR) PMID:35084365; (TS22, RNA in situ) PMID:11044607
- Tdrkh: (TS21, RNA in situ)
- Gsdme: (TS28, RT-PCR); (TS28, northern) PMID:8649829
- Col18a1: (TS28, RT-PCR) PMID:12466854; (TS20, RNA in situ); 2 more
- A1cf: (TS28, knock-in reporter) PMID:24194600
- Sfxn5: (TS28, knock-in reporter) PMID:24194600
- Fstl1: (TS28, RNA in situ) PMID:17129766; (TS28, RT-PCR) PMID:20861081
- Adcy5: (TS28, RT-PCR)
- Mir320: (TS28, RT-PCR) PMID:17597072
- Mid1ip1: (TS28, knock-in reporter) PMID:24194600
- Ydjc: (TS28, knock-in reporter) PMID:24194600
- Hoxd3: (TS28, RT-PCR)
- Snw1: (TS23, RNA in situ)
- Cmklr2: (TS28, RT-PCR) PMID:24589776
- Asb4: (TS22, RT-PCR) PMID:20168089; (TS28, northern) PMID:17636018
- Parp11: (TS28, knock-in reporter) PMID:24194600
- Cdh4: (TS23, RNA in situ); (TS28, knock-in reporter) PMID:24194600
- Ikbkb: (TS23, RNA in situ)
- Hnrnpm: (TS22, RNA in situ) PMID:11044607
- Rnf112: (TS28, knock-in reporter) PMID:24194600
- Nfe2l2 (nuclear factor, erythroid derived 2, like 2): (TS23, RNA in situ)
- Slc19a1: (TS28, western) PMID:27122634; (TS22, RNA in situ) PMID:12466854
- Smad7: (TS23, RNA in situ)
- Tgm2: (TS28, RT-PCR) PMID:15857675
- Sirt1: (TS28, northern) PMID:12482959; (TS28, RT-PCR) PMID:24982181; 1 more
- Bcl2: (TS28, RT-PCR) PMID:24982181; (TS28, RT-PCR) PMID:8466531; 1 more
- Hmga2: (TS23, RNA in situ)
- Mapk8ip3 (mitogen-activated protein kinase 8 interacting protein 3): (TS28, western) PMID:10629060; (TS23, RNA in situ)
- Cst9: (TS22, RT-PCR) PMID:16427609; (TS28, RT-PCR) PMID:16427609; 1 more
- Slc6a20b: (TS21, RNA in situ)
- Zfp862-ps: (TS23, RNA in situ)
- Rhox5: (TS23, RNA in situ) PMID:21267068
- Vps18: (TS22, RT-PCR) PMID:31059511
- Elovl6: (TS20, RNA in situ)
- Abtb3: (TS23, RNA in situ)
- Ndufa11: (TS21, RNA in situ)
- Zfp809: (TS23, RNA in situ)
- Med24: (TS28, northern) PMID:12093747; (TS23, RNA in situ)
- Ropn1l: (TS26, RT-PCR) PMID:8842733
- Resp18: (TS28, knock-in reporter) PMID:24194600
- Hey2 (hairy/enhancer-of-split related with YRPW motif 2): (TS27, RT-PCR) PMID:22652674; (TS25, RT-PCR) PMID:22652674; 5 more
- Ube3c: (TS28, knock-in reporter) PMID:24194600
- Mpp2: (TS28, knock-in reporter) PMID:24194600
- Trim8: (TS23, RNA in situ)
- R3hdm1: (TS28, knock-in reporter) PMID:24194600
- Tspan18: (TS28, knock-in reporter) PMID:24194600
- Atp5po (ATP synthase peripheral stalk subunit OSCP): (TS22, RNA in situ) PMID:12466854; (TS28, knock-in reporter) PMID:24194600; 1 more
- Elf3: (TS28, knock-in reporter) PMID:24194600
- Mrpl17: (TS28, RT-PCR) PMID:37940010
- Zfp28: (TS28, northern) PMID:3143103
- Ing4: (TS21, RNA in situ) PMID:14595844
- Nsmce3: (TS28, northern) PMID:14593116
- Igfbp5: (TS28, northern) PMID:7529732
- Dvl3: (TS27, RT-PCR) PMID:18351675; (TS28, RT-PCR); 1 more
- Rpusd4: (TS28, RNA in situ)
- Psmf1: (TS28, knock-in reporter) PMID:24194600
- Ntrk2: (TS28, RT-PCR) PMID:14507777; (TS28, northern) PMID:2555172; 2 more
- Tulp3: (TS28, knock-in reporter) PMID:24194600
- Rpl5: (TS28, northern) PMID:12051830
- Rnf8: (TS23, RNA in situ)
- Trim59: (TS23, RNA in situ); (TS28, knock-in reporter) PMID:24194600
- Cacnb3: (TS28, RT-PCR)
- Rev3l: (TS28, knock-in reporter) PMID:24194600; (TS21, RNA in situ)
- Satb2: (TS28, RT-PCR) PMID:24982181; (TS23, RNA in situ)
- Rec8: (TS22, RT-PCR) PMID:20707993; (TS22, RT-PCR) PMID:25102060; 8 more
- Hmmr: (TS23, RT-PCR) PMID:35084365
- Tm4sf4: (TS28, knock-in reporter) PMID:24194600
- Acvr2a: (TS28, RNA in situ) PMID:7748787; (TS28, northern) PMID:7748787; 1 more
- Matk: (TS28, RNase protection) PMID:8197166
- Gpr156: (TS28, knock-in reporter) PMID:24194600
- Nit1: (TS28, western) PMID:16864578
- Csrp3: (TS22, RNA in situ) PMID:11044607
- Dhh (desert hedgehog): (TS28, RT-PCR); (TS21, RT-PCR) PMID:12617826; 16 more
- Mecom: (TS28, northern) PMID:8108138; (TS28, northern) PMID:1893871
- Ctnnd1: (TS28, northern) PMID:1334250
- Sec61g: (TS22, RNA in situ) PMID:11044607
- Prelp: (TS28, knock-in reporter) PMID:24194600
- Mxd3: (TS23, RNA in situ)
- Ism1 (isthmin 1, angiogenesis inhibitor): (TS28, RT-PCR) PMID:24675886
- Rbm38: (TS22, RNA in situ) PMID:33749946
- Zbtb38: (TS23, RNA in situ)
- Kitl: (TS24, RNA in situ); (TS23, RNA in situ); 8 more
- Traf3: (TS23, RNA in situ); (TS28, northern) PMID:8660894
- Psmc2: (TS20, RNA in situ); (TS21, RNA in situ) PMID:14595844
- Ica1: (TS28, RT-PCR) PMID:8603775
- H2-T11-ps: (TS28, RT-PCR) PMID:18416856
- Prox2: (TS23, RNA in situ)
- Pde8a: (TS28, knock-in reporter) PMID:24194600
- Tef (thyrotroph embryonic factor): (TS23, RNA in situ)
- Exosc10: (TS28, RT-PCR) PMID:37940010
- Igdcc3 (immunoglobulin superfamily, DCC subclass, member 3): (TS21, RNA in situ)
- Mcm3ap: (TS28, RT-PCR) PMID:12466854; (TS22, RNA in situ) PMID:12466854
- Dnaaf3: (TS28, RT-PCR) PMID:31107948
- Hadh: (TS28, RT-PCR)
- Serpini1: (TS21, RNA in situ)
- Ccl26: (TS28, knock-in reporter) PMID:24194600
- Arrdc1: (TS28, knock-in reporter) PMID:24194600
- Magee1: (TS22, RT-PCR); (TS26, RT-PCR); 1 more
- Med14: (TS23, RNA in situ)
- Stag3: (TS28, knock-in reporter) PMID:24194600
- Foxp4: (TS23, RNA in situ)
- Vamp8: (TS21, immunohistochemistry) PMID:18321981; (TS28, knock-in reporter) PMID:24194600
- Meig1: (TS23, RT-PCR) PMID:20339383; (TS28, RT-PCR) PMID:20339383
- Dmc1: (TS23, RT-PCR) PMID:20707993; (TS23, RT-PCR) PMID:19345099; 14 more
- Hspa4: (TS23, RNA in situ)
- Spatc1l: (TS22, RNA in situ) PMID:12466854
- Jmjd6: (TS28, RT-PCR) PMID:18564434
- H2-Q1: (TS28, RT-PCR) PMID:18416856
- Ccnt2: (TS28, knock-in reporter) PMID:24194600
- Llgl2: (TS28, knock-in reporter) PMID:24194600
- Ptger1: (TS28, RT-PCR)
- Rbm22 (RNA binding motif protein 22): (TS28, knock-in reporter) PMID:24194600
- Mapk8: (TS25, western) PMID:27013242; (TS28, western) PMID:27013242; 2 more
- Nav1: (TS28, RT-PCR) PMID:24982181
- Met: (TS28, RT-PCR) PMID:24982181
- Rnf14 (ring finger protein 14): (TS23, RNA in situ)
- Dkk1: (TS27, RT-PCR) PMID:18351675; (TS28, RT-PCR) PMID:18351675; 3 more
- Kifc3: (TS28, knock-in reporter) PMID:24194600
- Scgn: (TS28, RT-PCR) PMID:24506885
- Ntn4: (TS28, RT-PCR) PMID:11038171
- Dazap1: (TS28, western) PMID:11604102
- Isca1: (TS28, knock-in reporter) PMID:24194600
- Hmx2: (TS23, RNA in situ)
- Tank: (TS28, RT-PCR)
- Ptprd: (TS23, RNA in situ)
- Zim3 (zinc finger, imprinted 3): (TS23, RNA in situ)
- Atp1b1: (TS23, RNA in situ)
- Timp2: (TS20, western) PMID:12815621; (TS28, northern) PMID:11052264; 11 more
- Mat2a: (TS28, RT-PCR) PMID:30265288; (TS28, knock-in reporter) PMID:24194600
- Psat1: (TS22, RNA in situ) PMID:11044607
- Wnt9b: (TS27, RT-PCR) PMID:18351675; (TS28, northern) PMID:12573259; 1 more
- Zfp26: (TS28, northern) PMID:3143103
- Top2b: (TS21, RNA in situ)
- Rnf4: (TS23, RNA in situ)
- Edn2: (TS28, RT-PCR) PMID:10194519; (TS28, knock-in reporter) PMID:24194600
- Cygb: (TS28, knock-in reporter) PMID:24194600
- Slc41a1: (TS28, knock-in reporter) PMID:24194600
- Agpat1: (TS28, knock-in reporter) PMID:24194600
- Qki: (TS22, RT-PCR) PMID:15533830; (TS20, RT-PCR) PMID:15533830; 1 more
- Plcb1: (TS28, RT-PCR)
- Hras: (TS28, RT-PCR) PMID:28117393
- Mesp2 (mesoderm posterior 2): (TS23, RNA in situ)
- Ocln: (TS28, RT-PCR)
- Runx2: (TS28, nuclease S1) PMID:11483356; (TS28, RT-PCR) PMID:15225881
- Chd8: (TS23, RNA in situ)
- Il2rg: (TS28, RT-PCR)
- Trim32: (TS23, RNA in situ)
- Ptpn4: (TS28, RT-PCR) PMID:19107198
- Slc38a2: (TS28, RT-PCR) PMID:31570606
- Nrip1: (TS23, RNA in situ); (TS22, RNA in situ) PMID:12466854
- Cry2: (TS22, RT-PCR) PMID:20168089
- Col4a1: (TS21, RNA in situ) PMID:14595844; (TS28, RT-PCR)
- Raf1: (TS28, northern) PMID:1690378; (TS28, RT-PCR) PMID:12133899; 1 more
- Tbx5: (TS23, RNA in situ)
- Cast: (TS28, knock-in reporter) PMID:24194600
- Gcsam: (TS28, RT-PCR)
- Grk5 (G protein-coupled receptor kinase 5): (TS28, knock-in reporter) PMID:24194600; (TS28, knock-in reporter); 1 more
- Tex101: (TS28, RT-PCR) PMID:15689535; (TS28, knock-in reporter) PMID:24194600; 1 more
- Nr3c1: (TS28, RT-PCR) PMID:30698747; (TS28, RT-PCR) PMID:17431699
- Pimreg: (TS28, northern) PMID:19383357
- Cdk4: (TS28, RT-PCR) PMID:24982181
- Tgm5: (TS21, RNA in situ)
- Pik3r3: (TS23, RNA in situ)
- Smad5: (TS23, RNA in situ)
- C1ql1: (TS28, RT-PCR) PMID:20525073
- Armcx2: (TS22, RT-PCR) PMID:15759267; (TS28, RT-PCR) PMID:15759267; 3 more
- Vps26c: (TS22, RNA in situ) PMID:12466854; (TS28, RT-PCR) PMID:12466854
- D11Pas70: (TS28, RT-PCR) PMID:12383505
- Rgs2: (TS28, RT-PCR); (TS23, RNA in situ)
- Stbd1: (TS23, RNA in situ)
- Thbs1: (TS28, knock-in reporter) PMID:24194600
- Ntaq1: (TS28, knock-in reporter) PMID:24194600
- Cdc25b: (TS28, northern) PMID:7601309
- Cyb5d1: (TS28, knock-in reporter) PMID:24194600
- Plin4: (TS28, knock-in reporter) PMID:24194600
- Slc26a7: (TS21, RT-PCR) PMID:19864314
- Gtsf1l: (TS28, RT-PCR) PMID:17919994
- Ptprz1: (TS20, RNA in situ)
- Phc3: (TS28, knock-in reporter) PMID:24194600
- Whamm (WAS protein homolog associated with actin, golgi membranes and microtubules): (TS28, knock-in reporter) PMID:24194600
- Ccl5: (TS23, RNA in situ)
- Zfp322a: (TS23, RNA in situ)
- Phf2: (TS23, RNA in situ)
- Med27: (TS23, RNA in situ)
- Dse: (TS28, knock-in reporter) PMID:24194600
- Clca3a1: (TS28, RT-PCR) PMID:11483609
- Cx3cr1: (TS23, RNA in situ)
- Rabgef1: (TS23, RNA in situ)
- Prkcz: (TS28, RT-PCR); (TS28, RT-PCR) PMID:10882525
- Fmr1nb: (TS22, RNA in situ); (TS23, RNA in situ); 1 more
- Map2k2: (TS23, RNA in situ)
- Foxl2: (TS23, immunohistochemistry) PMID:26939755; (TS23, immunohistochemistry) PMID:35840551; 75 more
- Strn3: (TS28, knock-in reporter) PMID:24194600
- Cdkn2a (cyclin dependent kinase inhibitor 2A): (TS22, RT-PCR) PMID:20707993; (TS23, RT-PCR) PMID:35084365
- Dcun1d5 (defective in cullin neddylation 1 domain containing 5): (TS23, RNA in situ)
- Jund: (TS28, RT-PCR)
- Ndrg4: (TS28, knock-in reporter) PMID:24194600
- Sox11: (TS20, RT-PCR) PMID:28118982; (TS28, RT-PCR); 3 more
- Zfp639 (zinc finger protein 639): (TS23, RNA in situ)
- Nfia: (TS21, RNA in situ); (TS23, RNA in situ)
- Asf1a: (TS28, knock-in reporter) PMID:24194600
- Timm8b: (TS23, RNA in situ)
- Slc1a2: (TS28, RT-PCR)
- Il6ra: (TS28, knock-in reporter) PMID:24194600
- Stox2: (TS28, knock-in reporter) PMID:24194600
- Slc61a1: (TS28, RT-PCR) PMID:27272503
- Cdkn1c: (TS23, RT-PCR) PMID:35084365; (TS22, RT-PCR) PMID:20168089
- Esrrb: (TS21, RT-PCR) PMID:15003627
- Sik1: (TS28, knock-in reporter) PMID:24194600; (TS28, RT-PCR) PMID:12466854; 1 more
- Atxn1: (TS23, RNA in situ)
- Tsg101: (TS25, western) PMID:39725823; (TS28, RT-PCR)
- Nt5c: (TS28, knock-in reporter) PMID:24194600
- Hhip (Hedgehog-interacting protein): (TS23, RT-PCR) PMID:38310234; (TS23, RT-PCR) PMID:35084365; 8 more
- Morf4l1: (TS23, RNA in situ)
- Plac9: (TS28, northern) PMID:12758124
- Rnf2: (TS23, RNA in situ)
- E2f4: (TS23, RNA in situ)
- Pigm: (TS28, knock-in reporter) PMID:24194600
- Redic1: (TS22, RT-PCR) PMID:37612290
- Lyn: (TS28, RT-PCR)
- Tdp1: (TS23, RT-PCR) PMID:20339383; (TS28, RT-PCR) PMID:20339383
- Khdc3: (TS28, northern) PMID:18057100; (TS28, western) PMID:18804437; 1 more
- Ddx39a: (TS28, knock-in reporter) PMID:24194600
- Ptk7: (TS28, knock-in reporter) PMID:24194600
- Tmem184a: (TS20, RT-PCR) PMID:17616727; (TS20, RNA in situ) PMID:17616727; 6 more
- H2-Q10: (TS28, RT-PCR) PMID:18416856
- Memo1: (TS22, RNA in situ) PMID:12466854
- Thra: (TS28, knock-in reporter) PMID:24194600
- Fam181a (family with sequence similarity 181, member A): (TS28, RT-PCR) PMID:26407640
- Ccrl2: (TS28, RT-PCR)
- Penk: (TS28, RT-PCR); (TS28, knock-in reporter) PMID:24194600
- Plagl1: (TS22, RT-PCR) PMID:20168089; (TS28, RT-PCR) PMID:10757814
- Stk4: (TS23, RNA in situ)
- Riok2: (TS28, knock-in reporter) PMID:24194600; (TS20, RNA in situ)
- Kcnma1: (TS28, RT-PCR)
- Pfkl: (TS28, RT-PCR) PMID:12466854
- Tle1: (TS23, RNA in situ)
- Esrp2: (TS23, RNA in situ)
- Kcnab2: (TS28, RT-PCR)
- Glmn: (TS23, RNA in situ)
- Urb1: (TS28, RT-PCR) PMID:12466854; (TS22, RNA in situ) PMID:12466854
- Zbtb7a: (TS23, RNA in situ)
- Adcy10: (TS28, RT-PCR) PMID:10737962
- Pip4k2c: (TS28, knock-in reporter) PMID:24194600
- Synrg: (TS28, knock-in reporter) PMID:24194600
- Hfm1: (TS25, western) PMID:39725823; (TS23, western) PMID:39725823; 2 more
- Tmem129: (TS28, knock-in reporter) PMID:24194600
- Dnmt3b: (TS28, immunohistochemistry) PMID:15739230; (TS20, RT-PCR) PMID:15739230; 5 more
- Magea6: (TS22, RT-PCR); (TS26, RT-PCR)
- Kif3c: (TS28, knock-in reporter) PMID:24194600
- Mterf3: (TS23, RNA in situ)
- Plat: (TS28, knock-in reporter) PMID:24194600
- Tmco6: (TS28, knock-in reporter) PMID:24194600
- Ctsl: (TS28, RNase protection) PMID:10600178
- Dapk1: (TS28, knock-in reporter) PMID:24194600
- Scarb1: (TS21, RT-PCR) PMID:15533830; (TS28, knock-in reporter) PMID:24194600; 3 more
- Rora: (TS28, RT-PCR) PMID:24982181; (TS28, RT-PCR)
- Rap2b: (TS28, knock-in reporter) PMID:24194600
- Krabd3: (TS23, RNA in situ)
- Zfp275: (TS28, RT-PCR) PMID:8828036
- Abcg1: (TS28, RT-PCR) PMID:12466854; (TS28, RT-PCR)
- Plcg1: (TS28, RT-PCR)
- Esrrg (estrogen-related receptor gamma): (TS28, RT-PCR)
- Olig2: (TS23, RNA in situ)
- Bex1: (TS28, northern) PMID:10072429
- Nr1d1: (TS22, RT-PCR) PMID:31059511; (TS28, knock-in reporter) PMID:24194600
- Stambp: (TS28, knock-in reporter) PMID:24194600
- Mir124a-3: (TS21, RNA in situ) PMID:23946534; (TS25, RT-PCR) PMID:38310234; 2 more
- Rgp1: (TS28, knock-in reporter) PMID:24194600
- Emilin2: (TS28, RT-PCR) PMID:14996434
- Stk16: (TS28, knock-in reporter) PMID:24194600; (TS28, northern) PMID:9817935
- Tuba3b: (TS28, RT-PCR) PMID:34326397
- Mir9-2: (TS28, RT-PCR) PMID:17597072
- Lep: (TS28, RT-PCR)
- Zfp672: (TS23, RNA in situ)
- Htr2a: (TS28, RT-PCR); (TS28, RT-PCR) PMID:9465310
- Pcyox1: (TS20, RNA in situ)
- Hccs: (TS28, RT-PCR)
- Smo: (TS23, RNA in situ)
- Fmnl3: (TS28, knock-in reporter) PMID:24194600
- Aqp11: (TS28, knock-in reporter) PMID:24194600
- Nup88: (TS22, RNA in situ) PMID:11044607
- Bin1: (TS28, northern) PMID:8782822
- Zfp358 (zinc finger protein 358): (TS23, RNA in situ)
- Nek6: (TS28, northern) PMID:10964517
- Notch1: (TS28, northern) PMID:1426644; (TS27, RT-PCR) PMID:22652674; 8 more
- Flt1: (TS28, RT-PCR)
- Rps9 (ribosomal protein S9): (TS21, RNA in situ); (TS20, RNA in situ)
- Trim47: (TS21, RNA in situ); (TS23, RNA in situ)
- Tmem184b: (TS28, knock-in reporter) PMID:24194600
- Notch3: (TS28, knock-in reporter) PMID:24194600; (TS26, RT-PCR) PMID:22652674; 4 more
- Fgf8: (TS28, northern) PMID:7884899
- Tgif2: (TS27, RT-PCR) PMID:15749073; (TS26, RT-PCR) PMID:15749073; 2 more
- Adcy1: (TS28, knock-in reporter) PMID:24194600
- Dnajc28 (DnaJ heat shock protein family (Hsp40) member C28): (TS28, knock-in reporter) PMID:24194600
- Frzb: (TS28, RT-PCR)
- Gnpda2: (TS28, knock-in reporter) PMID:24194600
- Suz12: (TS23, RT-PCR) PMID:35084365
- Pikfyve: (TS23, RNA in situ)
- En2: (TS28, RT-PCR)
- Marchf3: (TS28, knock-in reporter) PMID:24194600
- Zscan5b: (TS23, RNA in situ)
- Ms4a6b: (TS21, RNA in situ); (TS23, RNA in situ)
- Nbr1: (TS28, knock-in reporter) PMID:24194600
- E2f5: (TS28, RT-PCR) PMID:24982181; (TS23, RNA in situ)
- Rbmx: (TS28, knock-in reporter) PMID:24194600
- Idh2: (TS28, RT-PCR); (TS28, knock-in reporter) PMID:24194600
- Prmt1: (TS28, RT-PCR) PMID:10848611; (TS28, northern) PMID:10848611
- Fbxw21 (F-box and WD-40 domain protein 21): (TS27, RT-PCR) PMID:17567914
- Hspg2: (TS28, RT-PCR); (TS28, RT-PCR) PMID:9337134
- Rhod: (TS28, RT-PCR)
- Rigi: (TS23, RNA in situ) PMID:21267068
- Irak2: (TS28, knock-in reporter) PMID:24194600
- Cdh2: (TS23, RT-PCR) PMID:35084365
- Rnf146: (TS23, RNA in situ)
- Lamc1: (TS28, RT-PCR) PMID:8722691
- Pkp4: (TS28, knock-in reporter) PMID:24194600
- Nr6a1: (TS28, knock-in reporter) PMID:24194600; (TS23, knock-in reporter) PMID:25140725; 9 more
- Sema7a: (TS23, RNA in situ)
- Hoxc12: (TS28, knock-in reporter) PMID:24194600
- Gpr83: (TS28, RT-PCR)
- Adipor2: (TS28, knock-in reporter) PMID:24194600; (TS28, knock-in reporter); 1 more
- Yy2: (TS28, western) PMID:27791185
- Stx2: (TS21, immunohistochemistry) PMID:18321981; (TS28, knock-in reporter) PMID:24194600
- H2-T23: (TS28, RT-PCR) PMID:18416856
- Clip3: (TS23, RNA in situ)
- AI837181: (TS28, knock-in reporter) PMID:24194600
- Wdr4: (TS28, RT-PCR) PMID:10950928; (TS28, RT-PCR) PMID:12466854
- Zfp628: (TS23, RNA in situ)
- Fadd: (TS28, RT-PCR)
- Bgn: (TS20, RNA in situ)
- Map3k21: (TS20, RT-PCR) PMID:19864314; (TS21, RT-PCR) PMID:19864314
- Htr1d: (TS28, knock-in reporter) PMID:24194600; (TS28, RT-PCR)
- Casp3 (caspase 3): (TS24, immunohistochemistry) PMID:35119382; (TS25, immunohistochemistry) PMID:39725823; 8 more
- Mir181c: (TS28, RT-PCR) PMID:17597072
- Cdc73 (cell division cycle 73, Paf1/RNA polymerase II complex component): (TS28, western) PMID:18212049
- Slc35h1 (solute carrier family 35 member H1): (TS28, knock-in reporter) PMID:24194600
- Hsd17b3: (TS23, RT-PCR) PMID:35084365; (TS28, RT-PCR) PMID:25725066
- Fkbp5: (TS28, RT-PCR); (TS28, knock-in reporter) PMID:24194600
- Gatad1: (TS28, northern) PMID:12062807
- Zfpm2: (TS22, RT-PCR) PMID:15533830; (TS20, RT-PCR) PMID:15533830; 4 more
- Ly86: (TS21, RNA in situ)
- Mir151: (TS28, RT-PCR) PMID:17597072
- Phc1: (TS28, western) PMID:9571155; (TS23, RNA in situ)
- Vps39 (VPS39 HOPS complex subunit): (TS28, knock-in reporter) PMID:24194600
- A4galt (alpha 1,4-galactosyltransferase): (TS28, knock-in reporter) PMID:24194600
- Mki67: (TS22, immunohistochemistry) PMID:28118982; (TS22, immunohistochemistry) PMID:35084365; 2 more
- Ptbp2: (TS28, western) PMID:27791185
- Rfxank: (TS23, RNA in situ)
- Neurog1: (TS23, RNA in situ)
- Mok: (TS28, RNA in situ); (TS28, northern)
- Tab3: (TS28, RT-PCR) PMID:17431699
- Cyb5d2: (TS28, knock-in reporter) PMID:24194600
- Zfp260: (TS23, RNA in situ)
- Trim26: (TS23, RNA in situ)
- Hes5 (hes family bHLH transcription factor 5): (TS23, RNA in situ)
- Eif2s1: (TS28, western) PMID:18996085
- Igf2bp1: (TS20, western) PMID:16049158; (TS20, immunohistochemistry) PMID:16049158; 2 more
- Pcna: (TS24, immunohistochemistry) PMID:35119382; (TS26, immunohistochemistry) PMID:35119382; 5 more
- Gstm2: (TS21, RT-PCR) PMID:19098141
- Slc27a1: (TS23, RNA in situ) PMID:21267068
- Dstn (destrin): (TS22, RNA in situ) PMID:11044607
- Grm3: (TS28, knock-in reporter) PMID:24194600; (TS28, RT-PCR)
- Xpo1: (TS20, immunohistochemistry) PMID:26399853; (TS22, western) PMID:26399853; 2 more
- Arsa: (TS23, RNA in situ)
- Khdrbs2: (TS28, RT-PCR) PMID:18321792
- Pappa2: (TS28, RT-PCR) PMID:21586553
- Leprotl1: (TS28, knock-in reporter) PMID:24194600
- Sem1: (TS28, RT-PCR)
- Pmch: (TS28, knock-in reporter) PMID:24194600
- Shc3: (TS28, RT-PCR)
- Fgf15: (TS23, RNA in situ)
- Fbp2: (TS28, RT-PCR)
- Golga7: (TS28, knock-in reporter) PMID:24194600
- Afdn: (TS23, RNA in situ)
- Supt3: (TS23, RNA in situ)
- Syce1: (TS28, knock-in reporter) PMID:24194600
- Phkg2: (TS28, knock-in reporter) PMID:24194600
- Mynn: (TS20, RNA in situ)
- Herpud2: (TS28, knock-in reporter) PMID:24194600
